Organism: Mus musculus
Source: MSigDB 2026.2.Mm, Mammalian Phenotype Ontology

Members (121):
- Abraxas2 (BRISC complex subunit)
- Atr (ataxia telangiectasia and Rad3 related)
- Aurka (aurora kinase A)
- Aurkb (aurora kinase B)
- B3gat3 (beta-1,3-glucuronyltransferase 3)
- B4galt1 (UDP-Gal:betaGlcNAc beta 1,4- galactosyltransferase, polypeptide 1)
- Birc5 (baculoviral IAP repeat-containing 5)
- Brap (BRCA1 associated protein)
- Brca2 (breast cancer 2, early onset)
- Btrc (beta-transducin repeat containing protein)
- Bub1 (BUB1, mitotic checkpoint serine/threonine kinase)
- Bub1b (BUB1B, mitotic checkpoint serine/threonine kinase)
- Bub3 (BUB3 mitotic checkpoint protein)
- Ccp110 (centriolar coiled coil protein 110)
- Cd79a (CD79A antigen (immunoglobulin-associated alpha))
- Cda (cytidine deaminase)
- Cdc20 (cell division cycle 20)
- Cdc25a (cell division cycle 25A)
- Cdca8 (cell division cycle associated 8)
- Cdk5rap2 (CDK5 regulatory subunit associated protein 2)
- Cenpa (centromere protein A)
- Cenpc1 (centromere protein C1)
- Cenpe (centromere protein E)
- Cep135 (centrosomal protein 135)
- Cep55 (centrosomal protein 55)
- Cep57 (centrosomal protein 57)
- Cep63 (centrosomal protein 63)
- Chfr (checkpoint with forkhead and ring finger domains)
- Cimap3 (ciliary microtubule associated protein 3)
- Col1a1 (collagen, type I, alpha 1)
- Cpap (centrosome assembly and centriole elongation protein)
- Crybb2 (crystallin, beta B2)
- Ctnnd1 (catenin delta 1)
- Dido1 (death inducer-obliterator 1)
- Dna2 (DNA replication helicase/nuclease 2)
- Dnttip1 (deoxynucleotidyltransferase, terminal, interacting protein 1)
- Dync1h1 (dynein cytoplasmic 1 heavy chain 1)
- E4f1 (E4F transcription factor 1)
- Ednrb (endothelin receptor type B)
- Egr1 (early growth response 1)
- Eif6 (eukaryotic translation initiation factor 6)
- Eml1 (echinoderm microtubule associated protein like 1)
- Esco2 (establishment of sister chromatid cohesion N-acetyltransferase 2)
- Fancm (Fanconi anemia, complementation group M)
- Fbxo5 (F-box protein 5)
- Fzr1 (fizzy and cell division cycle 20 related 1)
- Gadd45a (growth arrest and DNA-damage-inducible 45 alpha)
- Gcn1 (GCN1 activator of EIF2AK4)
- Gfi1 (growth factor independent 1 transcription repressor)
- Gmnn (geminin)
- Hat1 (histone aminotransferase 1)
- Haus6 (HAUS augmin-like complex, subunit 6)
- Hnrnpa3 (heterogeneous nuclear ribonucleoprotein A3)
- Kat8 (K(lysine) acetyltransferase 8)
- Katnb1 (katanin p80 (WD40-containing) subunit B 1)
- Kif18a (kinesin family member 18A)
- Kif20b (kinesin family member 20B)
- Klf14 (Kruppel-like transcription factor 14)
- Lats1 (large tumor suppressor)
- Lats2 (large tumor suppressor 2)
- Lig3 (ligase III, DNA, ATP-dependent)
- Lmna (lamin A)
- Mad1l1 (MAD1 mitotic arrest deficient 1-like 1)
- Mad2l1 (MAD2 mitotic arrest deficient-like 1)
- Mad2l1bp (MAD2L1 binding protein)
- Magoh (mago homolog, exon junction complex core component)
- Mcph1 (microcephaly, primary autosomal recessive 1)
- Mideas (mitotic deacetylase associated SANT domain protein)
- Mif (macrophage migration inhibitory factor (glycosylation-inhibiting factor))
- Mis18a (MIS18 kinetochore protein A)
- Mre11a (MRE11A homolog A, double strand break repair nuclease)
- Ncaph2 (non-SMC condensin II complex, subunit H2)
- Nek7 (NIMA (never in mitosis gene a)-related expressed kinase 7)
- Nin (ninein)
- Nsmce2 (NSE2/MMS21 homolog, SMC5-SMC6 complex SUMO ligase)
- Nusap1 (nucleolar and spindle associated protein 1)
- Oga (O-GlcNAcase)
- Parp1 (poly (ADP-ribose) polymerase family, member 1)
- Parp2 (poly (ADP-ribose) polymerase family, member 2)
- Pax3 (paired box 3)
- Paxip1 (PAX interacting (with transcription-activation domain) protein 1)
- Pcnt (pericentrin (kendrin))
- Pds5a (PDS5 cohesin associated factor A)
- Pds5b (PDS5 cohesin associated factor B)
- Pfn1 (profilin 1)
- Pkhd1 (polycystic kidney and hepatic disease 1)
- Plk1 (polo like kinase 1)
- Plk4 (polo like kinase 4)
- Pml (promyelocytic leukemia)
- Prickle1 (prickle planar cell polarity protein 1)
- Primpol (primase and polymerase (DNA-directed))
- Rae1 (ribonucleic acid export 1)
- Ranbp2 (RAN binding protein 2)
- Rb1 (RB transcriptional corepressor 1)
- Recql (RecQ protein-like)
- Recql5 (RecQ protein-like 5)
- Rif1 (replication timing regulatory factor 1)
- Rtel1 (regulator of telomere elongation helicase 1)
- Sass6 (SAS-6 centriolar assembly protein)
- Sirt1 (sirtuin 1)
- Sirt2 (sirtuin 2)
- Smarca1 (SNF2 related chromatin remodeling ATPase 1)
- Snhg15 (small nucleolar RNA host gene 15)
- Spart (spartin)
- Sptbn1 (spectrin beta, non-erythrocytic 1)
- Stag1 (STAG1 cohesin complex component)
- Stat5a (signal transducer and activator of transcription 5A)
- Stat5b (signal transducer and activator of transcription 5B)
- Tacc3 (transforming, acidic coiled-coil containing protein 3)
- Tdp2 (tyrosyl-DNA phosphodiesterase 2)
- Thoc2 (THO complex 2)
- Tle6 (transducin-like enhancer of split 6)
- Topors (topoisomerase I binding, arginine/serine-rich)
- Tpx2 (TPX2, microtubule-associated)
- Tsg101 (tumor susceptibility gene 101)
- Ttyh1 (tweety family member 1)
- Tubg1 (tubulin, gamma 1)
- Usp44 (ubiquitin specific peptidase 44)
- Wdr62 (WD repeat domain 62)
- Ywhae (tyrosine 3-monooxygenase/tryptophan 5-monooxygenase activation protein, epsilon polypeptide)
- Zcchc8 (zinc finger, CCHC domain containing 8)

Gene set: MP_ABNORMAL_MITOSIS
anomaly in the process of cell division including both division of the nucleus (karyokinesis) and the cytoplasm (cytokinesis)
Exact source: MP:0004046
